Disease: hypogonadotropic hypogonadism 24 without anosmia
Species: Rattus norvegicus
Database: Alliance of Genome Resources disease annotations
Description: A hypogonadotropic hypogonadism that has material basis in homozygous or compound heterozygous mutation in the FSHB gene on chromosome 11p14.
Identifier: DOID:0090088
Synonyms: HH24; hypogonadotropic hypogonadism 24 with or without anosmia; isolated follicle-stimulating hormone deficiency; isolated FSH deficiency
Parent terms: is a autosomal recessive disease; is a hypogonadotropic hypogonadism; is a oligospermia
Evidence codes: IEA electronic annotation

Associated genes (1):
- Fshb (follicle stimulating hormone subunit beta): implicated via orthology, IEA based on FSHB (Hsa)
